Organism: Mus musculus
Source: miEAA, miRTarBase mature

microRNAs (1):
- mmu-miR-362-5p

microRNA set: Caskin2
